Organism: Mus musculus
Source: MSigDB 2026.2.Mm, GO biological process

Members (1827):
2610042L04Rik, A2m, Aars1, Aatf, Abca2, Abca7, Abcb10, Abcf1, Abcg1, Abi1, Abi2, Abi3, Abl1, Ace, Acer2, Aco1, Acot8, Acp4, Acvr2a, Adam10, Adam8, Adam9, Adar, Adarb1, Adcy10,
Adcy8, Adcyap1, Adgrb1, Adig, Adipoq, Adipor2, Adnp, Adora2a, Adra2a, Agap2, Agbl4, Ager, Ago1, Ago2, Ago3, Ago4, Agt, Agtpbp1, Agtr1a, Ahrr, Aida, Aif1, Aimp2, Aire, Ajuba,
Akap13, Akap5, Akap6, Akirin2, Akt1, Akt1s1, Akt2, Aktip, Alad, Alkbh1, Alkbh3, Alkbh5, Als2, Amer1, Ang, Ang2, Ang4, Ang5, Ang6, Angpt1, Angpt4, Angptl8, Ankrd54, Anks1, Anp32a,
Antxr1, Anxa2, Apc, Apcs, Aplp1, Apoa1, Apod, Apoe, App, Aqp11, Araf, Areg, Arhgef2, Arhgef5, Arid5a, Arl2bp, Arnt, Arr3, Arrb1, Arrb2, Arrdc3, Arrdc4, Asb11, Asb5, Asb9,
Asph, Aspscr1, Astl, Atf2, Atg10, Atg101, Atg13, Atg14, Atg4b, Atg5, Atg7, Atp13a2, Atp5if1, Atraid, Atxn3, Aurka, Aurkaip1, Aurkb, Axin1, Axin2, Azin1, Azin2, B3gntl1, Bace2, Bad,
Bag1, Bag2, Bag4, Bag5, Bag6, Bak1, Bank1, Barhl2, Bax, Bbs7, Bc1, Bcap29, Bcap31, Bcar3, Bccip, Bcl10, Bcl2, Bcl3, Bdkrb1, Bdkrb2, Bdnf, Bex1, Bex2, Bex3, Bex4,
Bex6, Bin1, Birc2, Birc3, Birc5, Birc7, Blm, Bmal1, Bmi1, Bmp2, Bmp4, Boll, Braf, Brat1, Brms1, Btg2, Btrc, Bzw1, Bzw2, C1qbp, C1qtnf9, C2cd3, C3, C4bp, C9orf72,
Cab39, Cactin, Cacul1, Cadm1, Cadm4, Calca, Calr, Camkk1, Camkk2, Caml, Camp, Capn3, Caprin1, Capzb, Card10, Card14, Card9, Casp3, Casp8, Cass4, Cast, Cav1, Cav3, Cbfa2t3, Cblb,
Cbx4, Ccar2, Ccbe1, Ccdc134, Ccdc22, Ccdc6, Ccdc88a, Cck, Ccl19, Ccl21a, Ccn2, Ccnb1, Ccny, Ccnyl1, Cd109, Cd24a, Cd300a, Cd300ld3, Cd3e, Cd4, Cd46, Cd6, Cd80, Cd81, Cd84,
Cdc14b, Cdc20, Cdc20b, Cdc25b, Cdc6, Cdca8, Cdh1, Cdk1, Cdk12, Cdk20, Cdk2ap1, Cdk4, Cdk5, Cdk5r1, Cdk5r2, Cdk5rap1, Cdk5rap2, Cdk5rap3, Cdkn1a, Cdkn1b, Cdkn2a, Cdkn2c, Cdon, Cdyl, Ceacam1,
Celf1, Celsr3, Cemip, Cenatac, Cenpe, Cep112, Cep295, Cep43, Cep63, Cep78, Cep85, Cfl1, Chac1, Chek2, Chfr, Chga, Chmp6, Chp1, Chrna3, Chrna7, Cib1, Cirbp, Clec16a, Clec3b, Clec7a,
Clip3, Cln3, Cln6, Clu, Cnbp, Cndp1, Cnksr3, Cnot1, Cnot10, Cnot7, Cnot9, Cntf, Cntn1, Cntn2, Coa3, Commd1, Cop1, Cops8, Cops9, Coro1c, Cpb2, Cpeb1, Cpeb2, Cpeb3, Cpeb4,
Crb2, Crebl2, Crebrf, Crh, Cripto, Crtap, Cry1, Cryaa, Cryab, Csde1, Csf1, Csf1r, Csk, Csnk1a1, Csnk1d, Csnk1e, Csnk2a1, Csnk2a2, Csnk2b, Cspg4, Cst3, Csta1, Csta2, Csta3, Cstb,
Cstdc4, Cstdc5, Cstdc6, Ctdsp1, Ctdsp2, Ctdspl, Ctf1, Ctif, Ctla2a, Ctnnb1, Ctnnd1, Ctsa, Ctsc, Ctsz, Cul3, Cul4a, Cul4b, Cwh43, Cxcr2, Cxcr4, Cyfip1, Cyfip2, Cyp1b1, Cyp51, Dab1,
Dab2, Dab2ip, Dact1, Dag1, Dap, Dapk1, Dapk3, Dapl1, Daxx, Dazl, Dbndd2, Dcaf1, Dcun1d1, Dcun1d2, Dcun1d3, Dcun1d4, Dcun1d5, Dda1, Ddb1, Ddr2, Ddrgk1, Ddx25, Ddx39b, Ddx3x, Ddx6,
Dedd, Depdc5, Deptor, Derl1, Desi1, Det1, Dgat2, Dhfr, Dhx29, Dhx36, Dhx9, Dip2a, Dip2b, Disc1, Dlg1, Dlgap1, Dmtn, Dmwd, Dnaaf4, Dnaja1, Dnaja3, Dnajb2, Dnajc1, Dnajc3, Dok7,
Dr1, Drd1, Drd2, Drd5, Dtl, Dtnbp1, Dtx3l, Dus3l, Dusp10, Dusp6, Dusp7, Dvl1, Dvl2, Dyrk1a, Dysf, Ecm1, Ecscr, Ect2, Edn1, Ednra, Ednrb, Eef2, Eef2k, Eefsec, Efna1,
Efna3, Egf, Egfr, Egln2, Egr1, Ehd4, Ehmt2, Eif1, Eif2a, Eif2ak1, Eif2ak2, Eif2ak3, Eif2ak4, Eif2b1, Eif2b2, Eif2b3, Eif2b4, Eif2b5, Eif2s1, Eif2s2, Eif2s3x, Eif2s3y, Eif3b, Eif3e, Eif3h,
Eif3k, Eif4a1, Eif4a3, Eif4a3l1, Eif4a3l2, Eif4e, Eif4e2, Eif4ebp1, Eif4ebp2, Eif4ebp3, Eif4enif1, Eif4g1, Eif4g2, Eif4g3, Eif5, Eif5b, Eif6, Elavl1, Elavl4, Enc1, Eng, Eno1, Ep300, Epas1, Epha4,
Epha7, Epm2a, Epo, Eppin, Eprs1, Erbb2, Erbb4, Ercc6, Ereg, Errfi1, Etaa1, Etf1, Ezh2, Ezr, F12, F2, F8a, Fabp4, Fadd, Faf1, Fam107a, Fam170a, Fam20a, Fam83d, Fanci,
Fancm, Fastkd2, Fastkd3, Faxdc2, Fbh1, Fbln1, Fbxl20, Fbxl5, Fbxo11, Fbxo2, Fbxo22, Fbxo32, Fbxo33, Fbxo38, Fbxo4, Fbxo43, Fbxo5, Fbxo7, Fbxw11, Fbxw7, Fbxw8, Fcer1a, Fech, Fem1a, Fer,
Fetub, Fgd2, Fgd4, Fgf1, Fgf10, Fgf15, Fgf18, Fgf2, Fgf4, Fgf7, Fgf8, Fgfr1, Fgfr3, Fgfr4, Fgr, Fhit, Firrm, Fiz1, Fkbp8, Flcn, Flna, Flot2, Flt1, Flt3, Flt3l,
Flt4, Fmn2, Fmr1, Fn1, Fndc1, Foxf2, Foxo1, Foxo3, Fry, Fscb, Fshr, Furin, Fuz, Fxr1, Fxr2, Fxyd1, Fyn, Fzd1, Fzd4, Fzd5, Fzd8, Fzr1, Gab1, Gabarap, Gabarapl2,
Gadd45a, Gadd45b, Gadd45g, Gapdh, Gapdhrt, Gapdhrt2, Garem1, Gas1, Gas6, Gata1, Gba1, Gbp4, Gclc, Gcn1, Gdpd5, Gemin5, Gfap, Gfra2, Gga1, Gga3, Ggnbp2, Ghr, Ghrhr, Gigyf1, Gigyf2,
Gipc1, Gja1, Gja8, Gjc2, Glg1, Glmn, Gm36368, Gm58354, Gna12, Gnas, Gnl3, Gnl3l, Golga2, Gpc3, Gper1, Gpld1, Gpr155, Gpr39, Gprc5a, Gprc5b, Gps2, Gpx1, Grb7, Grin2a, Grin2c,
Grk2, Grk3, Grn, Gsap, Gsk3a, Gsk3b, Gskip, Gsn, Gspt1, Gstp1, Gstp2, Gtdc1, Gtpbp4, Guf1, Gusb, Gzmb, Gzmc, Habp4, Hamp, Hamp2, Hap1, Hbb-bs, Hbegf, Hdac2, Hdac3,
Hdac4, Hdac6, Hdac8, Helz, Herpud1, Hes1, Hfe, Hgf, Hgs, Hhatl, Hhex, Hif1a, Higd1a, Hint2, Hipk2, Hipk3, Hmg20a, Hmg20b, Hmga2, Hmgb1, Hmgcr, Hnf1a, Hnf4a, Hnrnpd, Hnrnpl,
Hnrnpu, Hpn, Hpse, Hpx, Hrg, Hsf1, Hsp90aa1, Hsp90ab1, Hspa1a, Hspa1b, Hspa2, Hspa4, Hspa5, Hspa8, Hspb1, Hspbp1, Hspg2, Hsph1, Htatip2, Htr2a, Hus1, Huwe1, Ibtk, Icam1, Ide,
Ier3, Ifnar1, Ifng, Ifngr1, Ifrd2, Ift52, Ift88, Igf1, Igf2bp1, Igf2bp2, Igf2bp3, Igfbp3, Igfbp5, Ighe, Ighm, Igtp, Il10, Il11, Il12a, Il12b, Il13, Il13ra1, Il15, Il17d, Il17f,
Il18, Il1b, Il1r2, Il1rn, Il2, Il21, Il22, Il22ra2, Il23a, Il24, Il3, Il31ra, Il33, Il34, Il4, Il4ra, Il5, Il6, Il7, Il9, Il9r, Ilf3, Ilk, Impact, Inava,
Inca1, Incenp, Inhba, Inhbb, Inpp5b, Inpp5e, Inpp5j, Inpp5k, Inppl1, Ins1, Ins2, Insm1, Insr, Ip6k2, Iqgap1, Iqgap3, Irak3, Ireb2, Irf1, Irgm1, Irgm2, Isg15, Isl1, Ist1, Itch,
Itga2, Itgav, Itgb1, Itgb1bp1, Itgb2, Itgb2l, Itgb3, Itln1, Itm2a, Itm2b, Itm2c, Itpkb, Ivns1abp, Jak2, Jak3, Jmjd4, Jtb, Jun, Kat14, Kat2a, Kat2b, Kat5, Kcne2, Kctd10, Kdm1a,
Kdm4d, Kdr, Khdrbs1, Kif14, Kirrel1, Kirrel2, Kit, Kitl, Klf15, Klf2, Klf4, Klhl25, Klhl31, Klhl40, Kndc1, Kng1, Kng2, Kras, Krt13, Krt17, Ksr1, L1cam, L3mbtl1, L3mbtl3, Lamp3,
Lamtor1, Laptm4b, Laptm5, Larp1, Larp4, Larp4b, Lats1, Lats2, Lck, Ldb1, Ldlr, Ldlrad3, Lep, Lif, Lilra5, Limch1, Limd1, Lime1, Lin28a, Lipg, Lonp1, Lox, Lpcat1, Lrig2, Lrp1,
Lrp8, Lrpprc, Lrrk1, Lrrk2, Lrrn3, Lrrtm3, Lsm14a, Ltf, Lyn, Mad2l1, Mad2l2, Maged1, Magi3, Malsu1, Map1a, Map2k1, Map2k2, Map2k3, Map2k4, Map2k5, Map2k6, Map2k7, Map3k1, Map3k10, Map3k11,
Map3k20, Map3k4, Map3k5, Map3k7, Map4k2, Mapk1, Mapk15, Mapk3, Mapk7, Mapk8, Mapk8ip1, Mapk8ip3, Mapk9, Mapkap1, Mapkapk5, Mapt, Marchf2, Marchf7, Mas1, Mastl, Mbip, Mbl2, Mdm2, Mdm4, Meltf,
Men1, Mesd, Mest, Met, Metap2, Mettl13, Mettl14, Mettl18, Mettl3, Mettl5, Mettl8, Mfsd8, Mgat3, Mgat4d, Mif4gd, Minar1, Mir1247, Mir125a, Mir135a-1, Mir143, Mir186, Mir1a-1, Mir1a-2, Mir26a-1, Mir26a-2,
Mir26b, Mir3960, Mir448, Mir466l, Mir7116, Mir7b, Mir875, Mir9-1, Mirlet7b, Mirlet7g, Mknk1, Mllt1, Mlst8, Mmd, Mmd2, Mmp14, Mmp2, Mmp9, Mob1b, Mob2, Mpv17l2, Mrnip, Mrpl1, Mrpl13, Mrpl4,
Msi1, Msi2, Msn, Mst1, Mst1r, Mt3, Mta1, Mtbp, Mtg1, Mtg2, Mtm1, Mtor, Mtpn, Mul1, Musk, Mustn1, Mvk, Mycbp2, Mydgf, Myh9, Mylip, N4bp1, Nanos1, Nanos2, Nanos3,
Nat10, Ncam1, Ncbp1, Ncbp2, Nck1, Nck2, Ncl, Ncoa7, Ncor2, Ncstn, Ndfip1, Ndfip2, Ndn, Ndufa13, Ndufs4, Necab1, Necab2, Necab3, Nedd4, Nedd4l, Nedd8, Nedd9, Nek10, Nek3, Nelfa,
Nelfe, Nell1, Neurl1a, Neurl3, Nf1, Nf2, Nfat5, Nfe2, Nfe2l1, Ngdn, Ngf, Ngrn, Nherf1, Nhlrc1, Niban1, Nkd1, Nkd2, Nlrc3, Nlrc4, Nmi, Nmnat2, Nnmt, Nnt, Nod2, Nolc1,
Nop53, Nos2, Notch2, Notch4, Nox4, Npm1, Nppa, Nprl2, Nptn, Nqo1, Nr1h2, Nr1h3, Nras, Nrdc, Nrg1, Nscme3l, Nsd1, Nsf, Nsmce3, Nsun3, Nsun5, Ntrk2, Nub1, Nudt15, Nup62,
Nupr1, Nxn, Oaz1, Oaz2, Oaz3, Odam, Odc1, Oga, Ogfod1, Ogt, Olfm1, Ophn1, Osbp, Osbpl7, Osm, Otud4, Otud6b, Oxr1, P2rx7, P3h1, Pabir1, Pabir2, Pabpc1l, Pabpn1l, Pacsin3,
Padi6, Paip1, Paip2, Paip2b, Pak1, Paqr3, Pard3, Pard6a, Park7, Parl, Parp10, Parp14, Parp16, Parp9, Patl1, Patl2, Pawr, Pax6, Paxip1, Pbk, Pcbp1, Pcif1, Pcp4, Pcsk5, Pcsk9,
Pdcd10, Pdcd4, Pdcd6, Pdcl3, Pde4d, Pdgfa, Pdgfb, Pdgfc, Pdgfd, Pdgfra, Pdgfrb, Pebp1, Pecam1, Pef1, Peli1, Peli2, Peli3, Pemt, Per2, Perp, Pfdn1, Pfdn2, Pfdn4, Pfdn5, Pfdn6,
Phb1, Phf20l1, Phf23, Phip, Phlpp1, Pias1, Pias3, Pias4, Pibf1, Picalm, Pik3c3, Pik3ca, Pik3cg, Pik3r1, Pik3r5, Pik3r6, Pim1, Pin1, Pin1rt1, Pink1, Pinx1, Pirb, Pithd1, Piwil1, Piwil2,
Pkd1, Pkia, Pkib, Pkig, Pkm, Pkn1, Pkp1, Pla2g10, Pla2g6, Plaa, Plat, Plau, Plaur, Plcb1, Pld1, Plec, Plgrkt, Plk1, Plk2, Plk3, Plpp3, Plxnb2, Pm20d2, Pml, Poldip3,
Pomt1, Pomt2, Ppargc1a, Ppef1, Ppia, Ppm1e, Ppp1ca, Ppp1r15a, Ppp1r15b, Ppp1r9b, Ppp2ca, Ppp2r3a, Ppp2r3c, Ppp2r5b, Ppp2r5d, Ppp4c, Ppp5c, Prelid1, Prg3, Prickle1, Prkaa1, Prkaa2, Prkaca, Prkacb, Prkar1a,
Prkar1b, Prkar2a, Prkar2b, Prkca, Prkcd, Prkce, Prkcg, Prkch, Prkcz, Prkd1, Prkdc, Prkn, Prkrip1, Prl3d1, Prlr, Prmt1, Prmt3, Prmt6, Prnp, Prom2, Prpf18, Prr16, Prr5, Prr5l, Prrc2a,
Prrc2b, Prrc2c, Prss22, Prss37, Psen1, Psen2, Psenen, Psma1, Psma2, Psma3, Psma4, Psma5, Psma6, Psma7, Psmb1, Psmb2, Psmb3, Psmb4, Psmb5, Psmb6, Psmb7, Psmd1, Psmd10, Psmd14, Psmd2,
Psmd3, Psme1, Psme2, Psme3, Psme3ip1, Psmf1, Pstk, Ptafr, Pten, Ptger3, Ptger4, Ptgis, Ptk2, Ptk2b, Ptk6, Ptpn1, Ptpn13, Ptpn2, Ptpn22, Ptpn3, Ptpn5, Ptpn6, Ptprc, Ptprj, Ptprz1,
Pttg1ip, Ptx3, Pum2, Pum3, Pura, Purb, Pus7, Pxn, Pxylp1, Pycard, Pym1, Qki, Qrich2, Rab1a, Rab1b, Rab23, Rab3gap1, Rab3gap2, Rab7, Rabgef1, Rabl3, Rac1, Rack1, Rad23a, Rad23b,
Rad51, Raf1, Ralbp1, Ramp1, Ranbp9, Rap1a, Rap2a, Rap2b, Rap2c, Rapgef2, Rapgef3, Rara, Rarres2, Rasal2, Rasd2, Rasgrp1, Rassf1, Rassf2, Rassf5, Rb1, Rb1cc1, Rbm24, Rbm3, Rbm4, Rbm4b,
Rbms3, Rbx1, Rchy1, Rcn3, Rdx, Reck, Reg1, Reg3b, Rela, Reln, Renbp, Ret, Rfx4, Rgma, Rgn, Rgp1, Rgs14, Rgs2, Rhbdd1, Rhbdd3, Rhbdf1, Rheb, Rhoa, Rhobtb3, Ric1,
Rictor, Rida, Rigi, Rilp, Ripk1, Ripk2, Ripk3, Rmnd1, Rnf111, Rnf139, Rnf152, Rnf180, Rnf185, Rnf19a, Rnf40, Rnf41, Rnft1, Rnft2, Rnh1, Rock1, Rock2, Ropn1, Ropn1l, Ror2, Rpl10,
Rpl11, Rpl13a, Rpl23, Rpl38, Rpl5, Rplp1, Rplp1rt, Rps2, Rps23rg1, Rps27l, Rps3, Rps4x, Rps6ka2, Rps6kb1, Rps6kb2, Rps7, Rptor, Rpusd3, Rpusd4, Rraga, Rragc, Rspo1, Rtn1, Rtn2, Rtn3,
Rtn4, Rtraf, Rwdd3, Rxra, Rybp, S100a10, S100a9, Sae1, Samd4, Samd4b, Samd9l, Samsn1, Samtor, Sars1, Sash1, Sco1, Scrib, Sdc4, Sec22b, Secisbp2, Secisbp2l, Sema4d, Sema7a, Senp1, Senp2,
Sepsecs, Septin4, Serbp1, Serp1, Serpina1a, Serpina1b, Serpina1d, Serpina1e, Serpina5, Serpinb13, Serpinb1a, Serpinb1b, Serpinb1c, Serpinb7, Serpinb8, Serpine1, Serpine2, Serpinf2, Sesn2, Set, Sez6, Sez6l, Sez6l2, Sf3b3, Sfn,
Sfrp1, Sfrp2, Sfrp5, Sgf29, Sgsm3, Sgta, Sh2d1b1, Sh2d1b2, Sh3bgrl, Sh3bp5, Sh3d19, Sh3rf2, Shb, Shfl, Shh, Shmt1, Shmt2, Siah2, Sik2, Sirt1, Sirt2, Sirt3, Sirt6, Sirt7, Skp2,
Slc11a1, Slc1a1, Slc25a37, Slc2a10, Slc2a13, Slc6a6, Slc6a9, Slfn1, Slit2, Smad3, Smad4, Smarcc1, Smg8, Smpd3, Smurf1, Smyd3, Smyd5, Snca, Snf8, Snrnp70, Snx1, Snx12, Snx3, Snx33, Snx9,
Soat1, Socs1, Socs3, Socs4, Socs5, Sorl1, Sox17, Sox9, Sp1, Spag9, Spatc1l, Spdya, Spdye4a, Sphk1, Spink1, Spink12, Spink2, Spink5, Spink6, Spink7, Spn, Spock3, Spon1, Spop, Spopfm3,
Spopl, Sprtn, Spry1, Spry2, Spry4, Spsb4, Sptbn4, Sqstm1, Src, Srcin1, Srp9, Ssb, Ssh1, Stat2, Stfa1, Stfa2, Stfa2l1, Stfa3, Stil, Stk11, Stk33, Stk38, Stk4, Stox1, Strada,
Stradb, Stub1, Stx5a, Styx, Sucnr1, Sufu, Sumo1, Sumo2, Sumo3, Suz12, Svbp, Svip, Syap1, Syk, Syncrip, Tab1, Tab2, Taco1, Tada2a, Tada3, Taf7, Taf9, Tank, Taok3, Tarbp2,
Tardbp, Tbc1d10a, Tbc1d24, Tbc1d7, Tbk1, Tbx1, Tcf25, Tcf7l2, Tcl1, Tcof1, Tdpoz1, Tdpoz2, Tdpoz3, Tdpoz4, Tdpoz5, Tdpoz8, Tdpoz9, Tead1, Tek, Tent2, Tent5b, Tfap4, Tfr2, Tgfa, Tgfb1,
Tgfb1i1, Tgfbr1, Thbs1, Thbs4, Thpo, Thy1, Tia1, Tiam1, Ticam1, Tifab, Timm17a, Timp1, Timp2, Timp3, Timp4, Tiparp, Tirap, Tlk2, Tlr1, Tlr4, Tlr6, Tlr7, Tlr8, Tlr9, Tm4sf20,
Tm9sf2, Tm9sf5, Tmed10, Tmed2, Tmem102, Tmem132a, Tmem168, Tmem259, Tmem67, Tmem9, Tmem98, Tmf1, Tmtc3, Tmx1, Tnf, Tnfaip3, Tnfrsf14, Tnfrsf18, Tnfrsf1b, Tnfrsf4, Tnfsf12, Tnfsf18, Tnip1, Tnk2, Tnp1,
Tnp2, Tnrc6a, Tnrc6b, Tob1, Tollip, Tom1l1, Tpd52l1, Tppp, Tpr, Tpx2, Traf2, Traf3, Traf3ip1, Traf4, Traf6, Traf7, Trap1, Trem2, Trf, Trib1, Trib2, Trib3, Trim21, Trim23, Trim30a,
Trim32, Trim39, Trim40, Trim44, Trim6, Trim65, Trim67, Trim71, Trmt10c, Trnau1ap, Trp53, Trp73, Trpc5, Trpc6, Trpt1, Trub2, Tsacc, Tsc1, Tsc2, Tsg101, Tspan15, Tspan17, Tspan5, Tspan9, Tspo,
Tspyl2, Tspyl5, Ttc36, Tyms, U2af2, Uba2, Ubash3b, Ubb, Ube2b, Ube2d1, Ube2k, Ube2n, Ube2s, Ube2v1, Ube2v2, Ube3a, Ubqln1, Ubqln2, Ubqln4, Ubr3, Ubxn1, Ubxn2a, Uchl5, Ucn, Ufl1,
Ufsp2, Uhmk1, Uhrf1, Ulk1, Unc119, Unc13a, Unk, Upf1, Upf3a, Upf3b, Uqcc2, Usp13, Usp14, Usp16, Usp17le, Usp19, Usp25, Usp26, Usp38, Usp4, Usp44, Usp5, Usp7, Usp8, Usp9x,
Uvrag, Vangl2, Vbp1, Vcp, Vegfa, Vegfb, Vegfc, Vgll4, Vip, Vldlr, Vps11, Vps25, Vps28, Vps35, Vsir, Vtn, Wac, Wapl, Washc1, Wbp1l, Wdfy2, Wdr20rt, Wdr24, Wdr48, Wdr5,
Wdr59, Wdr91, Wee2, Wfikkn1, Wfs1, Wnk1, Wnk3, Wnk4, Wnt1, Wnt10b, Wnt3a, Wnt5a, Wnt7a, Wnt9b, Wt1, Wtip, Xbp1, Xiap, Xpo1, Xrn1, Ybx1, Ybx2, Yeats2, Yes1, Ythdf1,
Ythdf2, Ythdf3, Ywhag, Zar1, Zar1l, Zbed3, Zc3h12a, Zcchc4, Zdhhc2, Zeb2, Zer1, Zfand2a, Zfp36, Zfp36l1, Zfp36l2, Zfp36l3, Zfp385a, Zfp418, Zfp592, Zfp598, Zfp91, Zfyve28, Zgpat, Zp3r, Zyg11b,
Zzef1, Zzz3

Gene list: GOBP_REGULATION_OF_PROTEIN_METABOLIC_PROCESS
regulation of protein metabolic process
Exact source: GO:0051246
